# ammonium transmembrane transport

Organism: Xenopus laevis
Source: Gene Ontology annotations
Aspect: biological process
Evidence codes: IEA electronic annotation

The process in which ammonium is transported across a membrane. Ammonium is the cation NH4+.

Genes annotated directly: acts upstream of or within, IEA (8):
- rhbg.S (Rh family B glycoprotein S homeolog)
- rhcg.S (Rh family C glycoprotein S homeolog)
- rhbg.L (Rh family B glycoprotein L homeolog)
- aqp8.L (aquaporin 8 L homeolog)
- rhcg.L (Rh family C glycoprotein L homeolog)
- rhag.S (Rh associated glycoprotein S homeolog)
- aqp8.S (aquaporin 8 S homeolog)
- rhd.S (Rh blood group D antigen S homeolog)

Identifier: GO:0072488
Synonyms: ammonium membrane transport
Parent terms: is a transmembrane transport; is a nitrogen compound transport
